# growth hormone secretagogue receptor activity

Organism: Sus scrofa
Source: Gene Ontology annotations
Aspect: molecular function
Evidence codes: IBA biological aspect of ancestor; IDA direct assay; IEA electronic annotation; ISS sequence or structural similarity

Combining with ghrelin to initiate a change in cell activity.

Genes annotated directly (1):
- GHSR (growth hormone secretagogue receptor): enables, IDA PMID:8688086; IBA; IEA; ISS

Identifier: GO:0001616
Synonyms: ghrelin receptor activity
Parent terms: is a G protein-coupled receptor activity
